Organism: Danio rerio
Source: FishEnrichr library GO Biological Process GeneRIF Predicted zscore
Set type: genes predicted for the term from their co-expression with genes already linked to it

Genes (85):
- ahi1 (Abelson helper integration site 1)
- aldh1a2 (aldehyde dehydrogenase 1 family, member A2)
- ascl1a (achaete-scute family bHLH transcription factor 1a)
- ascl1b (achaete-scute family bHLH transcription factor 1b)
- boc (BOC cell adhesion associated, oncogene regulated)
- cdh2 (cadherin 2, type 1, N-cadherin (neuronal))
- cdk1 (cyclin dependent kinase 1)
- cdkl1 (cyclin dependent kinase like 1 (CDC2 related kinase))
- cdkn1ca (cyclin dependent kinase inhibitor 1Ca)
- cep72 (centrosomal protein 72)
- cetn4 (centrin 4)
- cfap298 (cilia and flagella associated protein 298)
- cfap53 (cilia and flagella associated protein 53)
- chd5 (chromodomain helicase DNA binding protein 5)
- cldnk (claudin k)
- cnbpb (CCHC-type zinc finger, nucleic acid binding protein b)
- cyp26b1 (cytochrome P450 family 26 subfamily B member 1)
- daw1 (dynein assembly factor with WD repeats 1)
- dbx1b (developing brain homeobox 1b)
- dla (deltaA)
- dmrt1 (doublesex and mab-3 related transcription factor 1)
- dnaaf4 (dynein axonemal assembly factor 4)
- drc4 (dynein regulatory complex subunit 4)
- dyrk2 (dual specificity tyrosine phosphorylation regulated kinase 2)
- dzip1l (DAZ interacting zinc finger protein 1 like)
- egr2b (early growth response 2b)
- elocb (elongin C paralog b)
- en2a (engrailed homeobox 2a)
- ewsr1a (EWS RNA binding protein 1a)
- fabp7a (fatty acid binding protein 7, brain, a)
- fezf2 (FEZ family zinc finger 2)
- foxj1a (forkhead box J1a)
- gja1b (gap junction protein alpha 1b)
- gphna (gephyrin a)
- gsdf (gonadal somatic cell derived factor)
- gsk3ba (glycogen synthase kinase 3 beta, genome duplicate a)
- her8a (hairy-related 8a)
- ift38 (intraflagellar transport 38)
- ift56 (intraflagellar transport 56)
- ift88 (intraflagellar transport 88 homolog)
- jun (Jun proto-oncogene, AP-1 transcription factor subunit)
- kdm1a (lysine demethylase 1a)
- kif17 (kinesin family member 17)
- maptb (microtubule-associated protein tau b)
- mdka (midkine a)
- nkx6-2 (NK6 homeobox 2)
- nog2 (noggin 2)
- notch3 (notch receptor 3)
- nr2f1a (nuclear receptor subfamily 2, group F, member 1a)
- nusap1 (nucleolar and spindle associated protein 1)
- odad3 (outer dynein arm docking complex subunit 3)
- olig2 (oligodendrocyte lineage transcription factor 2)
- otpa (orthopedia homeobox a)
- otpb (orthopedia homeobox b)
- otx2b (orthodenticle homeobox 2b)
- pitx3 (paired-like homeodomain 3)
- ptmab (prothymosin alpha b)
- qki2 (QKI, KH domain containing, RNA binding 2)
- qkia (QKI, KH domain containing, RNA binding a)
- rhoab (ras homolog gene family, member Ab)
- rpl22 (ribosomal protein L22)
- rpl36 (ribosomal protein L36)
- rps19 (ribosomal protein S19)
- ruvbl2 (RuvB-like AAA ATPase 2)
- s100b (S100 calcium binding protein, beta (neural))
- s1pr1 (sphingosine-1-phosphate receptor 1)
- scn1ba (sodium channel, voltage-gated, type I, beta a)
- slc1a2b (solute carrier family 1 member 2b)
- slc2a10 (solute carrier family 2 member 10)
- slc4a4a (solute carrier family 4 member 4a)
- sox10 (SRY-box transcription factor 10)
- sox4a (SRY-box transcription factor 4a)
- sox5 (SRY-box transcription factor 5)
- sox9a (SRY-box transcription factor 9a)
- sox9b (SRY-box transcription factor 9b)
- sp9 (sp9 transcription factor)
- srgap2 (SLIT-ROBO Rho GTPase activating protein 2)
- sycp1 (synaptonemal complex protein 1)
- tfap2a (transcription factor AP-2 alpha)
- tmsb4x (thymosin beta 4 X-linked)
- tnr (tenascin R (restrictin, janusin))
- ube2ia (ubiquitin-conjugating enzyme E2Ia)
- vax1 (ventral anterior homeobox 1)
- vim (vimentin)
- zeb1b (zinc finger E-box binding homeobox 1b)

Gene list: negative regulation of cell division (GO:0051782)
